# NONMMUG003805

Organism: Mus musculus
Source: miEAA, NPInter mature

microRNAs (3):
- mmu-miR-423-3p
- mmu-miR-1251-5p
- mmu-miR-6921-5p
